Organism: Danio rerio
Source: FishEnrichr library Phenotype GeneRIF Predicted zscore
Set type: genes predicted for the term from their co-expression with genes already linked to it

Genes (115):
actl6a, akap12b, alcamb, apela, arf1, arf5, asb11, atp2b1a, aurka, bmp2b, bmp7a, bms1, brd2a, ccnd1, cdc25b, cdc6, cdk2, cdt1, cdx4, cfdp1, chd7, cnot8, ctcf, cxcr4a, cyp26a1,
ddx27, ddx39ab, dhx16, dkc1, dld, dtl, dvl2, elavl1a, esco2, etv4, etv5b, eve1, ezh2, fbl, fgfr1a, foxi1, fzd7b, gbx1, gdf3, gpc4, gsc, gspt1l, hcfc1a, hdac1, her1,
her5, her7, hes6, id1, kri1, leo1, lft1, mapk14a, med27, metap2b, mych, ncaph, nipblb, nop10, nucleolin, nusap1, panx1a, pes1, pnn, porcnl, pou5f3, prim1, prmt6, prps1a, rac1a,
racgap1, rad21a, rarab, rbmx, ror2, ruvbl1, ruvbl2, ryk, sae1, sall4, selenoh, sfrp1a, slc43a1a, smad5, smarca4a, smo, smyd5, snai1a, snu13b, snw1, sox11a, sox11b, sox3, sp1, ssrp1a,
stm, tbx16, tbxta, tdgf1, tp53, ttk, uhrf1, unga, vangl2, vgll4l, vox, vrtn, wdr43, wnt11, ybx1

Gene list: anterior lateral plate mesoderm
